Organism: Homo sapiens
Source: Harmonizome dataset COSMIC Cell Line Gene Mutation Profiles
Set type: cell line
Association: gene-cell line associations by mutation of gene in cell line
Measurement: gene mutation by data aggregation

Genes (357):
AANAT, ABCC9, ABCG8, ADAM28, ADAMTS18, ADAMTS20, ADAMTSL3, ADCYAP1R1, ADGRA2, ADGRG4, ADRA2C, AIFM2, AKAP3, AKAP8, ALG13, ALPK1, ALPK2, ANKIB1, APOA4, ARHGAP23, ARHGAP28, ARHGAP45, ARIH2, ARMC2, ARRDC4,
ASPM, ASTE1, ATP11A, ATP2B3, ATXN2L, ATXN7L1, B3GNT3, BAG2, BCL11B, BCL2L11, BCL2L15, BEST3, BICD1, BNC2, BRINP3, BRMS1, BRPF3, BTBD19, C2CD5, CACNA1S, CACNB1, CARM1, CARMIL1, CARMIL3, CASP8AP2,
CASZ1, CCDC107, CCDC158, CCDC33, CCDC68, CCDC88C, CDC25B, CDC42BPG, CDH10, CDH15, CDK18, CEP192, CHD9, CHN1, CKMT1A, CLCA1, CLIP1, CNNM1, CNTN5, CNTNAP2, COL4A3, COTL1, CRIPAK, CRTC2, CUX1,
CXCR4, CYP2A7, D2HGDH, DARS2, DCT, DDO, DDX3X, DEFB108B, DIAPH1, DLG2, DLG5, DLK2, DMBT1, DMRTA1, DNAH10, DNAH17, DNAH8, DNM2, DNMBP, DPP6, DST, ECPAS, EDAR, EFCAB6, EFHB,
EHMT1, EHMT2, EIF2AK3, EIPR1, ENGASE, EPHA5, ERC1, ERI1, ERICH1, ESCO1, EYS, FAM181A, FARSA, FAT4, FBXL4, FBXO17, FBXO38, FCGBP, FDPS, FKBP1C, FLG2, FLI1, FMN2, FOLH1, FOXA2,
FOXI2, FTMT, FURIN, GABRB2, GAL3ST3, GAPVD1, GBF1, GCNT2, GPNMB, GRM3, GTF3C1, GUF1, H2AC20, H3C10, HDLBP, HERC3, HK2, HM13, HMGCR, HRNR, HYDIN, ID3, IFT122, IFT140, IFT70A,
IGFN1, IGLL5, IGSF10, IL18RAP, INF2, IRX6, ITGA9, ITPR3, JAG2, KCNH8, KIAA0232, KIAA0825, KIAA1210, KIF19, KIF26A, KIF26B, KIF6, KMT5B, KNL1, KRT17, KRTAP10-2, LAMA1, LAMC3, LHCGR, LIPK,
LORICRIN, LSP1, LY6G6C, MAGEC1, MAGEE1, MAML1, MANEA, MAP3K4, MAP4K5, MAPK8IP2, MED1, MED23, MGAT5B, MID2, MIDN, MPST, MROH2A, MS4A7, MTOR, MTSS2, MUC16, MUC21, MUC4, MUS81, MYBPC2,
MYC, MYH15, MYLK2, MYO5C, N4BP2, N4BP3, NBEAL2, NBPF3, NCOR2, NFATC1, NFATC2, NFKB2, NFXL1, NIPSNAP3A, NKTR, NLRC5, NOD1, NPHP3, NRG1, NT5C1B, NTNG2, NXF3, OBSCN, OR10P1, OR2T3,
OR56A4, OR5B17, OR6M1, OR8U1, OSBPL1A, OTOGL, OTUD1, OTUD4P1, PAX9, PCDHA8, PCDHAC1, PCDHB1, PCDHB10, PCDHGB4, PCNT, PDCD1LG2, PDE8A, PDGFRA, PDLIM5, PHYHIPL, PKDREJ, PLEKHM1, PLEKHM3, PLXNB2, PML,
PNPLA7, POM121, POTED, PRDM13, PRDM9, PRKCI, PRPF3, PRPF40B, PRRC2A, PRSS38, PTPRB, PTPRD, PTPRK, QRICH2, RAD23B, RALYL, RAPGEF5, RBCK1, RBP3, RBPJ, RELA, RFX4, RGPD4, RICTOR, RNF17,
RPL3L, RS1, RSPH14, RSRC1, RTL9, RYR2, SAMD4A, SCN3A, SDK2, SHROOM2, SIPA1L1, SLC17A3, SLC25A38, SLC25A47, SLC36A3, SLC40A1, SLC45A4, SLC4A8, SLC6A7, SLC9C2, SLCO4C1, SLCO6A1, SLK, SNX19, SNX29,
SON, SOX3, SOX7, SPRY1, ST18, STAT5A, STXBP2, SUCNR1, SUPT20H, SYCN, SYNCRIP, TBC1D4, TBX2, THBS1, TIAM2, TIPE3, TJP1, TLR1, TLR8, TMEM168, TNNI3K, TP53, TRERF1, TRIOBP, TRPM5,
TSC2, TTC24, TTC9, TUBGCP6, TUFM, UBE2G1, UBR4, UNC79, USP32, USP7, UTP14A, UTRN, WDFY1, WDR17, WDR70, WHAMM, WWOX, XIRP2, YME1L1, ZFPM2, ZHX3, ZNF284, ZNF512B, ZNF566, ZNF592,
ZNF729, ZNF780B, ZNF814, ZNF835, ZNF99, ZNG1F, ZNRF3

Gene list: ST486
disease: Burkitts lymphoma (Cell Line Ontology, CLO_0009143)
